Set: metabolic traits
Species: Homo sapiens
Database: Harmonizome dataset GAD Gene-Disease Associations
Description: disease cluster belonging to disease group metabolic (Genetic Association Database)
Set type: disease
Association: gene-disease associations curated from genetic association studies
Measurement: genetic association by data aggregation from genome-wide association and other genetic association studies

Genes (7):
- AR (androgen receptor)
- MTNR1B (melatonin receptor 1B)
- NR1H3 (nuclear receptor subfamily 1 group H member 3)
- FADS1 (fatty acid desaturase 1)
- FADS2 (fatty acid desaturase 2)
- RETN (resistin)
- PANK1 (pantothenate kinase 1)
